# optic glomerulus

Organism: Drosophila melanogaster
Source: FlyBase phenotype annotations (phenotypic class, or the anatomical structure affected)

Small and discrete area of the ventrolateral neuropils defined by the presynaptic terminals of visual projection neurons carrying sensory information from the optic lobe (Otsuna and Ito, 2006; Wu et al., 2016).

Genes whose perturbation gives this phenotype (1):
- FoxP (Forkhead box P): FoxP<5-SZ-3955> PMID:24964149

Identifier: FBbt:00003698
Synonyms: optic focus
Parent terms: is a glomerulus; part of ventrolateral neuropils; part of visual system
